microRNA set: pyrimidine nucleotide biosynthetic process (GO:0006221)
Species: Mus musculus
Database: miEAA, GO Annotations indirect mature

microRNAs (5):
mmu-miR-5114, mmu-miR-3475-3p, mmu-miR-5133, mmu-let-7b-5p, mmu-miR-124-3p
